Gene set: NIP1
Species: Saccharomyces cerevisiae
Database: YeastEnrichr library PPI Hubs BioGRID 2018
Set type: interaction partners of the named gene

Genes (93):
- RVB2 (RuvB family ATP-dependent DNA helicase reptin)
- MPS3 (Mps3p)
- MLC1 (Mlc1p)
- RPT5 (proteasome regulatory particle base subunit RPT5)
- HSP104 (chaperone ATPase HSP104)
- TGL5 (triacylglycerol lipase)
- SGF73 (deubiquitination module subunit SGF73)
- FUN12 (translation initiation factor eIF5B)
- PRT1 (translation initiation factor eIF3 core subunit b)
- RLI1 (Fe-S cluster-binding ribosome biosynthesis protein)
- HCR1 (translation initiation factor eIF3 core subunit j)
- END3 (End3p)
- IMD3 (IMP dehydrogenase IMD3)
- DHH1 (DExD/H-box ATP-dependent RNA helicase DHH1)
- BRE5 (Bre5p)
- RPS17A (40S ribosomal protein eS17 RPS17A)
- CEG1 (mRNA guanylyltransferase)
- TIF34 (translation initiation factor eIF3 subunit i)
- DUF1 (Duf1p)
- YRB2 (Yrb2p)
- DED1 (DEAD-box ATP-dependent RNA helicase DED1)
- SUA7 (transcription factor SUA7)
- SUI3 (translation initiation factor eIF2 subunit beta)
- NFI1 (SUMO ligase NFI1)
- ISW1 (chromatin-remodeling ATPase ISW1)
- HUA2 (Hua2p)
- HFI1 (Hfi1p)
- SAM50 (SAM complex subunit SAM50)
- MYO4 (myosin 4)
- SNF1 (AMP-activated serine/threonine-protein kinase catalytic subunit SNF1)
- UBC9 (E2 SUMO-conjugating protein UBC9)
- RPS1B (40S ribosomal protein eS1 RPS1B)
- HTA1 (histone H2A)
- HHF1 (histone H4)
- TMA108 (Tma108p)
- EEF1G
- RPG1 (translation initiation factor eIF3 core subunit a)
- CKB2 (casein kinase 2 regulatory subunit CKB2)
- RPS22A (40S ribosomal protein uS8 RPS22A)
- PUF3 (mRNA-binding protein PUF3)
- TMA46 (translation machinery-associated protein TMA46)
- SPB4 (ATP-dependent RNA helicase SPB4)
- RPB4 (DNA-directed RNA polymerase II subunit RPB4)
- RPS7A (40S ribosomal protein eS7 RPS7A)
- TAF5 (chromatin modification protein)
- RPL16A (60S ribosomal protein uL13 RPL16A)
- RPS8A (40S ribosomal protein eS8 RPS8A)
- RPN11 (proteasome regulatory particle lid subunit RPN11)
- SCP160 (Scp160p)
- SMY1 (Smy1p)
- ASC1 (40S ribosomal protein RACK1 ASC1)
- GCN5 (histone acetyltransferase GCN5)
- TAH1 (Tah1p)
- CDC28 (cyclin-dependent serine/threonine-protein kinase CDC28)
- RPS9A (40S ribosomal protein uS4 RPS9A)
- SLM2 (phosphatidylinositol 4,5-bisphosphate-binding protein)
- TIF35 (translation initiation factor eIF3 core subunit g)
- TMC1 (Tmc1p)
- CTF19 (Ctf19p)
- RPB7 (DNA-directed RNA polymerase II subunit RPB7)
- LSP1 (lipid-binding protein LSP1)
- CKA1 (casein kinase 2 catalytic subunit CKA1)
- YGL081W (uncharacterized protein)
- CBF5 (pseudouridine synthase CBF5)
- RLP7 (Rlp7p)
- HAT1 (histone acetyltransferase catalytic subunit HAT1)
- DSN1 (MIND complex subunit DSN1)
- TIF6 (translation initiation factor 6)
- UBP14 (ubiquitin-specific protease UBP14)
- TOM1 (E3 ubiquitin-protein ligase TOM1)
- RPS11A (40S ribosomal protein uS17 RPS11A)
- HHF2 (histone H4)
- SBP1 (Sbp1p)
- ARC40 (Arc40p)
- PIL1 (lipid-binding protein PIL1)
- RPN10 (proteasome regulatory particle base subunit RPN10)
- UBP3 (mRNA-binding ubiquitin-specific protease UBP3)
- SUI1 (translation initiation factor eIF1)
- RPS0A (40S ribosomal protein uS2 RPS0A)
- HTA2 (histone H2A)
- CRM1 (exportin CRM1)
- PIH1 (Pih1p)
- CKB1 (casein kinase 2 regulatory subunit CKB1)
- ULP1 (SUMO protease ULP1)
- ECM2 (Pre-mRNA-splicing factor ECM2)
- CDH1 (Cdh1p)
- PUF2 (Puf2p)
- TIF5 (translation initiation factor eIF5)
- RPN1 (proteasome regulatory particle base subunit RPN1)
- NIP1 (translation initiation factor eIF3 core subunit c)
- GCD11 (translation initiation factor eIF2 subunit gamma)
- CSE4 (centromeric DNA-binding histone H3-like protein CSE4)
- COY1 (CCAAT displacement transcription factor COY1)
